# CUCAGCU

Organism: Homo sapiens
Source: miEAA, miRBase Seed family mature

microRNAs (1):
hsa-miR-6787-3p
